Cortical neuron, Brain
Mus musculus, CellMarker 2.0

Cell Ontology: CL:0010012
Papers: Spatially patterned excitatory neuron subtypes and projections of the claustrum. eLife 2021 (PMID 34397382)
Tissue: Brain
Condition: normal

Marker genes (1):
- Pcp4 (Purkinje cell protein 4): experiment (PMID 34397382)
